# L-ornithine transaminase activity

Organism: Drosophila melanogaster
Source: Gene Ontology annotations
Aspect: molecular function
Evidence codes: IBA biological aspect of ancestor; IEA electronic annotation; ISS sequence or structural similarity

Catalysis of the reaction: a 2-oxocarboxylate + L-ornithine = L-glutamate 5-semialdehyde + an L-alpha-amino acid.

Genes annotated directly (1):
- Oat (Ornithine aminotransferase precursor): enables, IEA; ISS; IBA

Identifier: GO:0004587
Synonyms: ornithine aminotransferase activity; ornithine-oxo-acid aminotransferase activity
Parent terms: is a transaminase activity
